# syndromic X-linked intellectual disability Siderius type

Organism: Xenopus laevis
Source: Alliance of Genome Resources disease annotations
Evidence codes: IEA electronic annotation

A syndromic X-linked intellectual disability characterized by mild to moderate intellectual disability, long face and a broad nasal tip with in some cases cleft lip/palate, preaxial polydactyly and cryptorchidism that has material basis in mutation in the PHF8 gene on chromosome Xp11.22.

Associated genes (2):
- phf8.S (PHD finger protein 8 S homeolog): implicated via orthology, IEA based on PHF8 (Hsa)
- phf8.L (PHD finger protein 8 L homeolog): implicated via orthology, IEA based on PHF8 (Hsa)

Identifier: DOID:0060812
Synonyms: MRXSSD; PHF8-related condition; Siderius Hamel syndrome; Siderius X-linked mental retardation syndrome; syndromic X-linked intellectual developmental disorder, Siderius type; syndromic X-linked mental retardation, Siderius type
Parent terms: is a syndromic X-linked intellectual disability; is a X-linked recessive disease; is a syndrome
